Relations of Homo sapiens SLC18A2 in MSigDB transcription factor motif sets, through Pathway Commons

SLC18A2 has its expression controlled by ATF1; ATF2; ATF3; ATF4; CREB1; E4F1; FOXO4; HNF1A; JUN; NR1H4; PAX3; PBX1; RORA; ZHX2.